Zfp459 (zinc finger protein 459)
Mus musculus, DoRothEA, low-confidence levels D and E

Confidence scale: A (highest, curated) to E (lowest, predicted from motifs or co-expression)

Confidence E, positive mode of regulation (210):
1600012H06Rik, 4930453N24Rik, 6030458C11Rik, Abraxas2, Adnp, Aggf1, AI597479, Airim, Akap10, Ankrd49, Ap3m1, Apc, Api5, Appl1, Asb7, Asnsd1, Aste1, Asxl2, AW549877, Bbs10, Bbs12, BC005537, Brap, Brox, Btf3l4,
Card6, Cbll1, Ccdc43, Cdc23, Cdc40, Cdk19, Cdkn2aip, Cep76, Champ1, Cnot7, Cnot8, Coil, Commd8, Cpsf3, Crnkl1, Cstf1, Ctr9, Cul2, Cyb5r4, D16Ertd472e, Dbr1, Dbt, Dclre1c, Dcph1, Ddx20,
Dis3, Dlat, Dnajb14, Dnajc14, Eif5, Elf1, Esco1, Etaa1, Exoc8, Fastkd3, Fbxl3, Fbxo28, Fbxo45, Gatc, Gcc1, Gmeb1, Golga5, Gpatch11, Gtf2e1, Gtf2h1, Gtf3c3, Gtf3c4, Gtpbp10, Helq, Homez,
Ifnar1, Ints10, Irak4, Jrkl, Kansl2, Kctd18, Kdm5a, Klhl20, Klhl28, Klhl8, Klhl9, Larp7, Llph, Lratd2, Lrif1, Manea, Mat2b, Mcmbp, Mettl18, Mfap3, Mkks, Mob1a, Mphosph10, Mrfap1, Msl2,
Mtdh, Mterf1a, Mterf1b, Mtf1, Mtif2, Ncbp2, Nemf, Nfxl1, Nkapd1, Noa1, Nol11, Nol8, Obi1, Palb2, Pank2, Parp4, Pdcl, Pdik1l, Pggt1b, Phax, Ppm1d, Ppp1r3d, Ppp4r3b, Prdm4, Psen1,
Psmd5, Ranbp6, Rbbp5, Resf1, Rest, Rfwd3, Rnf6, Rp2, Rpl7l1, Scyl3, Senp1, Sike1, Slc30a5, Slc30a6, Slu7, Smarcad1, Smc3, Smcr8, Snx2, Snx6, Socs6, Spast, Sprtn, Spty2d1, Taf5,
Tasor, Tdp2, Tfam, Tfb2m, Tfip11, Tgfbr2, Tgs1, Tigd2, Tmem184c, Tmem209, Tmx1, Topbp1, Topors, Trappc8, Trip11, Trmt5, Trpm7, Ttf1, Txndc12, Txndc9, Txnl4b, Upf2, Usf3, Usp1, Usp8,
Utp23, Utp25, Vcpip1, Virma, Vta1, Wdcp, Wdr53, Yipf5, Zbtb24, Zbtb6, Zc3h13, Zfp112, Zfp180, Zfp260, Zfp277, Zfp317, Zfp322a, Zfp39, Zfp398, Zfp518b, Zfp623, Zfp646, Zfp65, Zfp654, Zfp661,
Zfp78, Zfp780b, Zfp790, Zfp830, Zfy1, Zfy2, Zkscan3, Zkscan4, Zscan12, Zscan29
